VENTX
Homo sapiens, Harmonizome dataset JASPAR Predicted Human Transcription Factor Targets 2025

VENT homeobox. This gene encodes a member of the Vent family of homeodomain proteins. The encoded protein may function as a transcriptional repressor and be involved in mesodermal patterning and hemopoietic stem cell maintenance. Multiple pseudogenes exist for this gene. A transcribed pseudogene located on chromosome X may lead to antigen production in certain melanomas. [provided by RefSeq, Jul 2008] (NCBI Entrez Gene Database, 27287)

Link: https://ncbi.nlm.nih.gov/gene/27287
Set type: transcription factor
Association: target gene-transcription factor associations predicted using known transcription factor binding site motifs
Measurement: association by computational motif search

Genes (683):
H4C15, H3C7, OPN1MW3, IRGM, NUDT13, OR4N2, CHRFAM7A, OR4K14, CLEC1B, DUSP28, OR2G6, EXOSC3, ASMT, ACOT2, RASL12, GTPBP10, SNX11, ACSL5, GCNT2, OR2L13, KCNJ13, PRAMEF2, PSMA7, RBBP5, TCP11X2,
MMP12, OR5AS1, EFCAB3, FCRLB, PCDHA6, A4GNT, IARS2, YY2, GLIPR1L2, CADPS2, THEMIS, SUMO4, PDE8B, DSCAM, FABP9, OR9A2, RNLS, ANKRD46, OR4Q2, GPC6, MOGAT1, NLRP4, TMEM39B, OR8I2, LGMN,
ZNF705D, LRRC70, DYRK1A, COX4I1, RNF185, BNIP3L, SLC24A4, EXOSC10, POLR3E, CYP7A1, PXDNL, KCTD6, CYTIP, ARHGEF7, MAPK6, SZT2, MED8, RIOK2, GOLGB1, CCDC28A, HLA-DQB2, FAM9B, COL5A2, TMSB15C, PRAMEF1,
CYP3A5, NPFFR2, ZFPM1, MYPN, TNRC18, AGR3, RNF146, IGSF5, DGKH, TRAF3IP2, CCDC81, PPARG, TNFSF13B, PFKM, ARHGAP1, SCN3A, OR6C3, DEFB132, MAVS, CABS1, RPE65, GLMN, ACAD10, C6orf89, PSMC2,
PPP1R36, NPL, MAGOHB, DNAJB6, SEPTIN14, SRPRB, OR10C1, KHDC4, FUNDC2, AK5, PRAMEF26, CPED1, CFAP73, BTLA, PROSER2, FAM110B, FANCG, OR6C6, TRMU, FMNL1-AS1, TRIM77, DEFB107A, LMNB1, SLC25A33, DTD1,
ENPP4, TRIB2, SMR3A, MICAL2, ANTXRL, COPS2, EHHADH, TNFAIP6, KLRC2, SLC2A11, DCAF15, OR6F1, RTF1, PIAS2, CD101, IFNE, FMC1-LUC7L2, H2AC11, SLC39A9, RAB11A, TRIP4, PCLAF, KBTBD13, OR5I1, UBB,
IMMP1L, ELP4, IL3RA, MAGEB16, OR8J2, SUPT20HL1, ZNF532, FAM151A, MFN1, TRIM73, TMC1, ACTL8, FDFT1, IL16, MOCS2, FABP4, OVCH2, MLANA, TAS2R50, AFF1, NNT, OOSP4A, B3GALT1, CPA5, KIT,
DCPH1, RMND1, FLAD1, OCLN, LONP2, STX19, DIRAS3, OXT, STRIT1, OBI1, SRFBP1, PTPRQ, KIF16B, CD40LG, METTL17, AMMECR1, GNG5B, HLTF, OR8B4, HTR3B, ODAM, OR9Q2, UTP6, GPX2, STK31,
LYZL1, SLAIN2, MFSD11, CFHR2, SLC25A31, TMPRSS11F, CLRN3, OR5M3, ANXA10, OTX2, OR5K2, LRIF1, FOXR2, HIGD1B, KYNU, KRTAP3-3, ICE1, TMEM161A, ANGPTL3, BCL11B, ZACN, SNX7, IARS1, ALPK3, DNAH11,
SAYSD1, AIMP1, BMP4, PKD1L3, BRI3BP, POSTN, OR5M1, CXCL13, DLC1, TRPM3, ARRDC3, FICD, LRRC37A3, NPM1, FKBP1B, WDCP, DCAF8L2, SMIM30, PNLIPRP3, MYH4, GNL3, ZNF681, SPATA31D1, RFWD3, SMTNL2,
ANKUB1, CCDC172, NOX4, ARHGAP15, MTDH, XAGE2, ZNF556, AHCY, IFI35, TPH2, TECTB, CCNB1IP1, TRIM49D2, INVS, GPC2, MNS1, PLPPR1, NTS, GALNT6, BMPR1A, XIRP2, OR10A2, DYNAP, TMPRSS3, OTOA,
TSPAN15, RIN2, TAS2R10, CDIPT, MCMDC2, TOMM40L, ZDHHC13, MRPS9, PCTP, CDC42, ING3, CP, SELENOI, OGT, SGMS2, PSMB1, SLC38A6, HYAL4, OR9K2, STON1, COQ10B, DDX42, WDR44, ACSM5, GRWD1,
OR4C13, CCDC152, NOL11, KRTAP3-2, BTN3A1, CPA4, STXBP5L, CATSPERB, ZP4, SPATA31D4, SPATA31D3, SERPINB8, OR51B6, CHURC1-FNTB, B3GNT6, NAPG, SLITRK6, COX7B2, TMEM74, FABP2, ERV3-1, ZNF117, HINT3, ACSF3, AMTN,
STAT4, EPB41L1, RAB27B, DUSP12, MSANTD3-TMEFF1, PLA2G4C, PLOD1, RIPPLY2, TIMELESS, REP15, SLC11A2, KNL1, ATRX, TRPC5OS, LPL, FLVCR1, MYO3A, RAB8B, TSHR, MRPL33, GPX3, NOL6, TRIM64, TUT1, OR8K3,
FAABTP, CES5A, H2BC5, PLN, SERPINB6, ANKRD30B, MRPS18C, HELQ, DEFB134, RNF215, PCDHB3, CHST12, PCDHGB7, DEFB109B, MTMR9, EQTN, ZC3H11B, OR10Z1, NMNAT1, LZIC, PITRM1, MSR1, OR5AK2, ZRANB1, ZNF575,
TLCD3B, ARHGAP19, OR5AU1, CCL18, CFI, TAAR9, MYO1A, MEF2B, RFXANK, BORCS8-MEF2B, SLC22A14, OR10G9, GTF2H2C, FAM25G, ZNG1B, OR6C76, DNAAF11, SEC61A2, USP25, DTHD1, OR1Q1, ABCA9, CCDC150, ALG13, XPOT,
CRISP1, PRR19, AAAS, HCLS1, H2BC11, OR2L5, ELP3, ZNF35, GPR82, DCTN4, SSU72L3, SSU72L5, DYDC2, SLC38A3, TAB1, IGSF6, COLEC10, WSCD1, OR2T33, CDC40, ATXN7L3B, OR1A1, KLB, SLC28A1, STPG2,
UTS2, RNF2, PAK4, MMAB, NOP53, P2RY2, CYB5R4, MECR, MED21, SDR39U1, ERVV-1, ADGRL4, OR13G1, OR10G3, PPP1R1C, SURF6, UTP4, PPRC1, ACTR10, RMND5A, OR51B5, HBG2, HBE1, CLCN5, CXCL10,
ERGIC2, LGSN, FZR1, TRPC6, CNGB3, RPN2, ARID5B, KRTAP19-4, SOCS4, OR4F6, IFT88, YOD1, ANKRD53, AFG2B, GATM, KCNF1, TVP23C-CDRT4, PLAU, FAM209A, PI3, PARD6B, EPC1, PKD2L2, EYA4, MORN3,
HMGB2, SCARB1, OTUB1, IMPG2, MINDY4, SEC24D, GLRX2, TMEM214, CCNJ, MDFIC2, LY6G6F, LRP12, PCDHGA4, DRAM2, ATP6AP2, LRP1B, ACY1, COL4A2, SRP68, ASB14, COL15A1, RAB5A, OR2B2, KRTAP22-2, MUC20,
CRCP, IL22RA2, GPC3, MEP1A, CENPS-CORT, IKBKG, COMMD9, SH3BP5, CD200R1, S1PR1, CXCL9, ZNF585A, CLK4, FDX1, GTPBP1, POTEI, TRIP10, GPR108, GPNMB, ERH, CA5A, GNA12, EXD2, MRPL3, FHL5,
SERPINE3, PRAMEF8, SPINT4, PCDHGA2, PLEKHA6, MRPL1, RNF133, OSCAR, GLYAT, SUPT6H, TRIM55, PRICKLE1, COL4A6, COL4A5, L3MBTL2, TMED6, RPS26, LMO1, PCP4L1, MMP10, RNF26, PCDHB6, RAB33B, PSPH, BMAL1,
TMEM178A, GNB2, UGT2B4, TMPRSS4, MIA3, CASP1, KCTD3, LEMD3, IFNA1, METTL13, MBD3L4, AMPD2, OR2B3, ARL6IP5, MMP1, SLC2A5, UGT3A2, PPP3R1, OR4E2, AKR1B10, PRPS1L1, NXT2, DHDDS, HSD17B3, TAF7L,
CAP1, TSPAN6, UTP11, EFCAB13, GLYCTK, HMGCR, EVI5, KCNAB2, RALYL, MRPL48, GPX4, MTHFD2L, PDE6G, CEPT1, ATF7IP2, UTY, CEP20, CENPO, RASSF4, WNT16, TICRR, CSTPP1, FIGN, TIMM9, EI24,
DENND4C, SFT2D2, PAFAH1B1, HSPA1A, HSPA1L, ADAM28, GAR1, HOOK2, CACNA1D, H2BC4, RPP14, SPMIP7, GALNTL5, TPSB2, WDR70, CCDC200, HTD2, CTHRC1, TRAPPC8, NME2, SLC35G6, GABRP, USP26, RD3L, CFTR,
FFAR2, GDPGP1, PPP1R7, F2RL1, KRTAP2-2, TAF15, XAF1, PTTG2, ZNF619, ZNF620, CDC14A, ALDH1B1, UBN2, TENT2, FAM47B, FUT8, KLK13, TRDMT1, MRPL19, NBPF8, DCTN6, IL2, TAC4, DAPK1, BRPF3,
TMEM191B, ZNF687, COIL, SCAP, JCHAIN, DDB2, OPN5, AIM2, ZIM3, GOLPH3L, SAXO6, CYP2C8, ZNF559, TMEM202, TUBD1, RAB7A, RPUSD3, ZSCAN30, PCDHB8, AP1AR, UFSP2, FRZB, SPINK6, PSD4, HIPK3,
SPINK13, OR7G1, POLR1B, IDS, SMIM23, FIRRM, CDH9, RIN3
